GO term: post-translational protein targeting to endoplasmic reticulum membrane
Species: Xenopus tropicalis
Database: Gene Ontology annotations
Description: The targeting of proteins to a membrane that occurs after their translation. Some secretory proteins exhibit posttranslational transport into the endoplasmic reticulum (ER) lumen: they are synthesized in their entirety on free cytosolic ribosomes and then released into the cytosol, where they are bound by chaperones which keep them in an unfolded state, and subsequently are translocated across the ER membrane.
Identifier: GO:0006620
Synonyms: posttranslational endoplasmic reticulum membrane targeting; posttranslational endoplasmic reticulum protein-membrane targeting; posttranslational protein endoplasmic reticulum membrane targeting; posttranslational protein targeting to endoplasmic reticulum membrane; posttranslational protein targeting to ER membrane; SRP-independent endoplasmic reticulum protein-membrane targeting
Parent terms: is a protein targeting to membrane; is a protein targeting to ER
Child terms with annotated genes: post-translational protein targeting to membrane, translocation (3)
Aspect: biological process
Evidence codes: IBA biological aspect of ancestor; IEA electronic annotation

Genes annotated directly (4):
- fads2 (fatty acid desaturase 2): involved in, IBA
- sgta (small glutamine rich tetratricopeptide repeat co-chaperone alpha): involved in, IBA
- ubl4a (ubiquitin like 4A): acts upstream of or within, IEA | involved in, IBA
- sec63 (SEC63 homolog, protein translocation regulator): acts upstream of or within, IEA | involved in, IBA

Further genes annotated to more specific terms (3):
- sec61a1 (Sec61 translocon alpha 1 subunit)
- sec62 (SEC62 homolog, preprotein translocation factor)
- sec61b (SEC61 translocon beta subunit)
